Organism: Gallus gallus
Source: Gene Ontology annotations
Aspect: biological process
Evidence codes: IDA direct assay

Genes annotated directly (1):
- SOX9 (SRY-box 9): involved in, IDA PMID:10340758

Further genes annotated to more specific terms (30):
- LOXL2 (lysyl oxidase like 2)
- SOX5 (SRY-box 5)
- WNT9A (Wnt family member 9A)
- ADAMTS7 (ADAM metallopeptidase with thrombospondin type 1 motif 7)
- GREM1 (gremlin 1, DAN family BMP antagonist)
- PTPN11 (protein tyrosine phosphatase non-receptor type 11)
- SCIN (scinderin)
- SOX6 (SRY-box 6)
- ADAMTS12 (ADAM metallopeptidase with thrombospondin type 1 motif 12)
- CHADL (chondroadherin-like)
- WNT4 (Wnt family member 4)
- WISP1 (WNT1 inducible signaling pathway protein 1)
- MMP2 (matrix metallopeptidase 2)
- EFEMP1 (EGF containing fibulin like extracellular matrix protein 1)
- PTHLH (parathyroid hormone like hormone)
- BMPR1B (bone morphogenetic protein receptor type 1B)
- NKX3-2 (NK3 homeobox 2)
- SMAD6 (SMAD family member 6)
- ANXA2 (annexin A2)
- GDF5 (growth differentiation factor 5)
- ZBTB32 (zinc finger and BTB domain containing 32)
- GDF6 (growth differentiation factor 6)
- EXFABP (extracellular fatty acid-binding protein)
- MBOAT2 (membrane bound O-acyltransferase domain containing 2)
- RFLNB (refilin B)
- TAPT1 (transmembrane anterior posterior transformation 1)
- IHH (indian hedgehog)
- RFLNA (refilin A)
- PKDCCA (protein kinase domain containing, cytoplasmic A)
- BMP10 (bone morphogenetic protein 10)

GO term: regulation of cartilage development
Any process that modulates the rate, frequency, or extent of cartilage development, the process whose specific outcome is the progression of the cartilage over time, from its formation to the mature structure. Cartilage is a connective tissue dominated by extracellular matrix containing collagen type II and large amounts of proteoglycan, particularly chondroitin sulfate.
Identifier: GO:0061035
Parent terms: is a regulation of multicellular organismal development
Regulates: regulates cartilage development
Child terms with annotated genes: regulation of chondrocyte differentiation (27); positive regulation of cartilage development (14); negative regulation of cartilage development (16)
